Transcription factor: Pou3f1 (POU domain, class 3, transcription factor 1)
Species: Mus musculus
Database: TFLink, small-scale evidence

Targets (8):
- Hmgb2 (high mobility group box 2): inferred by curator [TRED]; PMID 17202159
- Mbp (myelin basic protein): inferred by curator [TRRUST]; PMID 17959798, 29087512
- Myf5 (myogenic factor 5): inferred by curator [TRRUST]; PMID 19100730, 29087512
- Mpz (myelin protein zero): inferred by curator [TRRUST]; PMID 17959798, 29087512
- Abl1 (Abl proto-oncogene 1, non-receptor tyrosine kinase): inferred by curator [TRED]; PMID 17202159
- Otx2 (orthodenticle homeobox 2): inferred by curator [TRRUST]; PMID 29087512, 22566684
- Loricrin (loricrin cornified envelope precursor protein): inferred by curator [TRRUST]; PMID 29087512, 23341029
- Egr2 (early growth response 2): chromatin immunoprecipitation assay, inferred by curator [GTRD, TRRUST]; PMID 11782409, 29087512, 27924024, 12198163
